chronic pancreatitis
Drosophila melanogaster, Alliance of Genome Resources disease annotations

A pancreatitis that is characterized by long-term inflamation of the pancreas.

Identifier: DOID:0051065
Parent terms: is a pancreatitis
Child terms with annotated genes: autoimmune pancreatitis (1)
Evidence codes: IEA electronic annotation

Associated genes (19):
- CG31954 (uncharacterized protein): implicated via orthology, IEA based on PRSS1 (Hsa), PRSS2 (Hsa), Prss3b (Mmu)
- Try29F (Trypsin 29F): implicated via orthology, IEA based on PRSS1 (Hsa), PRSS2 (Hsa), Prss3b (Mmu)
- smo (smoothened): marker via orthology, IEA based on Smo (Rno)
- CAH3 (Carbonic anhydrase 3): implicated via orthology, IEA based on CA1 (Hsa)
- Ser (Serrate): marker via orthology, IEA based on JAG1 (Hsa)
- CG8299 (uncharacterized protein): implicated via orthology, IEA based on PRSS2 (Hsa), Prss3b (Mmu)
- Psc (Posterior sex combs): marker via orthology, IEA based on BMI1 (Hsa)
- CG17239 (uncharacterized protein): implicated via orthology, IEA based on PRSS2 (Hsa)
- Cbs (Cystathionine beta-synthase): marker via orthology, IEA based on Cbs (Rno)
- Sce (Sex combs extra): marker via orthology, IEA based on RNF2 (Hsa)
- Delta (delta): marker via orthology, IEA based on DLL1 (Hsa)
- ci (cubitus interruptus): marker via orthology, IEA based on Gli1 (Rno)
- CG34458 (uncharacterized protein): implicated via orthology, IEA based on Prss3b (Mmu)
- ptc (patched): marker via orthology, IEA based on Ptch1 (Rno)
- CG31704 (uncharacterized protein): implicated via orthology, IEA based on SPINK1 (Hsa), Spink1 (Rno) | marker via orthology, IEA based on Spink1 (Rno)
- CAH1 (Carbonic anhydrase 1): implicated via orthology, IEA based on CA1 (Hsa), CA2 (Hsa)
- glob1 (globin 1): marker via orthology, IEA based on Cygb (Rno)
- Ser12 (Serine protease 12): implicated via orthology, IEA based on PRSS2 (Hsa)
- CG11912 (uncharacterized protein): implicated via orthology, IEA based on CTRC (Hsa)
